# negative regulation of calcium ion transmembrane transporter activity

Organism: Arabidopsis thaliana
Source: Gene Ontology annotations
Aspect: biological process
Evidence codes: IGI genetic interaction

Any process that stops, prevents or reduces the frequency, rate or extent of calcium ion transmembrane transporter activity.

Genes annotated directly (1):
- MIZ1 (MIZU-KUSSEI-like protein (Protein of unknown function, DUF617)): involved in, IGI with SGD:S000001673, SGD:S000002286, SGD:S000002974 PMID:39405435

Identifier: GO:1901020
Synonyms: down regulation of calcium ion transmembrane transporter activity; down-regulation of calcium ion transmembrane transporter activity; downregulation of calcium ion transmembrane transporter activity
Parent terms: is a negative regulation of ion transmembrane transporter activity; is a negative regulation of calcium ion transmembrane transport
